# GO0022857 transmembrane transporter activity

Organism: Rattus norvegicus
Source: miEAA, miRWalk GO mature

microRNAs (1):
rno-miR-485-5p
